Transcription factor: NUP98 (nucleoporin 98 and 96 precursor) (part 2 of 2)
Species: Homo sapiens
Database: TFLink, small- and large-scale evidence

Targets, continued:
DENND4A, CUTC, SHBG, FAM220A, ARHGAP24, RFC1, CTNNA3, RHEBL1, MCTP2, PI16, ELK4, CDC25C, RPL11, DGCR8, POU1F1, SLC33A2, AMD1, VAT1, PLA2G1B, CHD2, TRAPPC12, TULP2, U2AF2, FAM91A1, UFC1,
TMEM245, ADD1, COQ4, PCF11, OSBPL10, NR4A2, RUVBL2, ANKMY1, HSPH1, KIAA0232, ATM, SMIM26, VCPIP1, RBM48, PRPF40B, DNM2, NDUFS7, C9, OTUD7B, FAM78A, FBXO8, PRR5L, DUSP11, C1orf174, TRIM63,
UBXN4, INHA, LANCL1, SLC25A37, IL15RA, SECTM1, ASCC1, SIRT6, BIRC2, PLPP5, PIBF1, ATP5MK, ACRBP, ELAPOR1, CCDC171, FSCN1, MYO6, HECA, TMEM212, DLX1, ZHX1, ZNF397, HTD2, DOCK8-AS1, HK2,
SLC11A2, SCML4, MTMR3, CCZ1B, UBE2D4, THSD7B, LPAR5, TRMT10A, COX6A1, ZNF644, KRT39, ZDHHC14, IL19, CSNK2A2IP, APH1A, COX7B, LARP1, WDR19, NUP133, CCDC83, ERBB3, CHCHD2, DLG2, KIF25, CKB,
RGS18, BDH1, GPR4, DCPH1, TMEM14B, AFG1L, ANLN, ARHGAP1, FOXN1, ASPSCR1, KIF5B, TECTA, ATP6V1B2, GRIP1, ALOXE3, C5orf22, DNASE1L3, ZSWIM5, RBM23, SEC22A, TBL1X, CNOT2, WDR37, TMEM167B, AEBP1,
MAP1LC3C, GIT2, RERE, ARPC4, RBM22, EDC4, MET, CCDC9, KLK11, PPIL3, SRSF3, MAPK1IP1L, CASD1, SLC22A14, LUC7L2, SNX33, EPRS1, RNASEK, DCAF4L2, BAP1, TSSK3, MRPL16, HAS1, PLEKHA2, SAP30BP,
PABPC1L, QRSL1, E2F5, ANKEF1, SLC6A5, TAOK1, GPR158, ETV1, MT-ND3, NEURL1B, HBM, GDPD1, TMEM258, IQCE, PDIA5, VWA5B1, NTMT1, MGAM2, ALG8, DCTPP1, DNAI4, APOC1, RNF169, U2SURP, SEMA6D,
CAPRIN1, BHLHE22, CLDN12, DLGAP4, TRIOBP, CFAP74, GMPR2, MRPL4, OR5A1, ZNF300, RIPK3, MT-ND4L, PDS5B, TTLL13, BST2, ZWILCH, ACOT13, HES2, MBOAT2, EEF1G, PCM1, SET, SEMA6C, ARHGAP18, MBNL3,
MYPN, PNN, SLC52A3, ST7, HSPG2, ABCC1, UTP23, PSMB10, TTC9B, ZFAND5, MOGAT2, HBS1L, C7orf25, BRCA2, HDHD3, TRIB1, ALDH1B1, KLHL2, ANTXR1, IKBKB, NCK2, NCBP1, ADAMTS18, OMA1, DSTYK,
CKAP2, NARS1, BBS7, EHBP1, ZNF512, SEL1L2, ZNF33B, ARL14EPL, PPP2R5B, MGA, RAI14, GARNL3, STX7, INTS7, HRH1, CMTR1, ATP8A2, PTBP3, ATCAY, DPYSL5, SLC71A3P, SCRN3, LARP1B, CZIB, VPS26C,
CDK15, RUBCN, P3H3, RPL26, SPIDR, PER1, PER3, VDAC2, OR2F1, DDIT3, WDR20, MGRN1, ARHGAP28, BAZ1B, SORT1, NR1H3, COLEC11, PCDHA4, CENPO, TSPAN14, UBXN2A, PDE8A, BTNL8, KNSTRN, HYAL3,
LIAS, HIF1AN, RAD9A, TRAJ37, MUCL3, OGFOD2, POGLUT3, CDH18, CREM, GOLGA1, UNKL, VIM, ZC3H11A, RHOT1, KCNQ2, PRDM4, RERG, ACAP1, KCNAB1, RCCD1, SAXO1, FLACC1, MRPS5, ARHGEF15, FYB1,
CA1, FZR1, RASSF8, HSD11B1, RAD51, GATAD2A, MARF1, IWS1, ITGAV, SPDYA, EIF1B, RGS12, XPR1, CC2D2A, DMC1, ANKRD6, IL6R, ZNF771, UHRF2, HADH, NME5, SOX6, CPLANE2, CEP104, ZHX1-C8orf76,
LRBA, HID1, POC1B, DNAJB11, TMEM222, SEMA4C, NECTIN2, DYNC2H1, SYCP2L, HTRA2, MRPS24, SCN1A, RNF41, SDSL, ACSM1, FBXO44, ALDH4A1, UQCC5, TMEM259, WDR54, DIAPH1, NRF1, SAMD4B, PMPCA, EXOSC3,
ATP8B4, MACF1, ACOT7, SLC13A1, NUP88, PKN2, TAS2R30, EIF2D, LAMC1, ZNF768, GBP3, MTMR10, TMEM161B, STT3A, PPP1CA, HINT2, IRF1, CFAP206, ZFYVE16, ZNF93, DAP, EIF2AK4, GGT6, PPFIA4, ZNF322,
CCNYL1, CXCL3, UFSP1, EMSY, KCTD13, TCAIM, SLC29A1, THYN1, UBE2I, PCDH1, PREPL, VKORC1L1, CPEB1, NIPSNAP3A, PAAF1, SGSM2, KAT5, SRSF7, SRP9, PKP2, WASHC2C, PRDM10, DHRS12, SOX30, STAM2,
SCIMP, C3, GCNT1, PEX3, SELENOP, AZI2, MAPRE3, EXTL3, NUCB2, TRPC7, THAP6, TULP3, FAHD2A, ATRX, GPR137, DSC2, RGS14, IL21R, LAMP5, FLVCR1, LEFTY1, MBD1, PRKCI, SLCO1A2, GMFG,
YJU2B, RPA3, SETD6, MORN4, HTRA4, DPH3, TENT4A, ZNF446, CTDP1, TRIM29, RABEPK, RDM1, NAA25, USH1G, MRGPRX1, NKIRAS2, SCYL3, STMN3, TECPR1, PLXNA2, HECTD4, NUP54, CUL3, EMP2, ZMYND11,
EPN3, FAU, RIBC1, CLGN, TRDMT1, CC2D1B, TOP6BL, MIPOL1, TSPAN31, TAFAZZIN, VARS2, FBXO31, MYL6B, CDK14, ADGRA3, SRSF10, VPS13C, GPD2, RERGL, KCNRG, NCOA7, NVL, SETD1A, BCAR1, PPP1R3D,
ZBTB39, NAGPA, OTX2, SECISBP2L, BCORL1, UBALD2, WNK2, C3orf62, RPS26, MAP3K11, NUP62, KRTAP10-3, CDHR1, INHBA, TICRR, CAST, HARS1, NXF1, DNAJB14, CEP20, SLC6A17, MMD, DGAT2, SUGP1, AP5Z1,
FAM151B, CCNE1, KDM1A, MYOM1, RBM45, ANKHD1, EIF2S3, ITFG2, SCAF1, TXLNB, APOO, RSBN1, SYT14, CROCC, RPS7, TXNL4B, CENPF, PTEN, BRD7, TEX30, IFT81, CASC3, TUFT1, MGST3, MYCL,
ABHD14B, PHF12, PNPLA6, ARRDC3, GRINA, POMGNT2, SEMA4D, SLITRK2, COPS2, LPCAT3, VWA3A, TRIO, KDM4C, CORO7, ZFAND2A, GNAI3, MBTD1, SLC37A3, MTERF4, DZIP1, STC1, SPTBN4, ZNF383, TTC19, SLC8A1,
PAM16, NTAN1, POLR2A, SH3BGRL2, PRKCSH, TCF3, ARMC8, UBE2S, SLC9C2, BCL7C, LRRFIP2, OR5AR1, CDKN1B, SLC30A7, CHEK2, ATG3, ZNF543, OCC1, EFTUD2, POU5F1B, NUDT13, SLC6A6, SLAMF8, HDIP1, BAHD1,
CFAP251, TBC1D5, ALG9, PTP4A1, SYTL3, ALKBH4, CD83, MIS18A, TRIP13, MEPCE, SLC49A4, SPIN1, CCDC141, FHIP2B, RPS27A, NBEAL1, ABHD14A-ACY1, PCDHA7, STYK1, GTF2I, NDUFV3, PIK3CA, MAP2K6, IMMP1L, EXOC3L2,
TNXB, ARG2, CEP57L1, SPACA9, MUC2, TAOK3, DUSP10, SLC37A1, ARHGAP17, TTLL7, BATF3, PSMD9, EPHB2, PNMT, DHX29, TAF7, RBM33, FRS2, ACCSL, STOML1, BCL2L12, TUBGCP5, KATNAL1, CFAP70, INTS6,
ATP5F1A, WARS2, GLDC, HINFP, CENPV, EPG5, ARHGDIG, PSMD5, C19orf48P, COPG1, DCUN1D5, SPMIP9, LTO1, PCNT, MATN2, STRIP1, FRK, CHERP, ASCL5, TRIM16, TRIM60, HIPK3, PEX12, DDX47, EXOSC9,
ABCF2, TRIM25, PPWD1, CD151, CEPT1, SAP30, PRRC1, LYL1, SLC12A9, RPH3A, DCUN1D2, RFT1, KDM5C, ZNF124, MFAP3, SPIC, RMDN3, DCDC2B, ROBO3, NDUFAF6, FUCA1, RIOK3, PABPC1, FASTKD5, POT1,
TCTN1, GSTM4, PAXIP1, ZC3H7A, RSPO2, OPA1, INO80E, ZNF215, ESR2, KLF13, SMPDL3B, TEX19, LINGO1, SMC2, BCL6, TMC7, CMTM1, GRM4, OBSL1, CSNK2B, GORAB, SZRD1, SFI1, RNF32, YPEL5,
ELL, MITF, GLDN, RMI2, PCLAF, ANP32A, HIRA, SLC44A4, GTPBP10, PON3, HSDL2, SAMM50, MTRNR2L11, PRDM5, ACYP2, SPATA2, ZNF805, CDK5RAP2, SCIN, PHTF1, CCL3L1, SNX16, TAP2, ADISSP, CCDC14,
SIK2, GAD1, RAN, ORC2, PCNX2, SMAD9, DEUP1, ING1, BAK1, TMEM91, KCNMB4, MYH7B, EMID1, CMTM6, SNRPD2, KCNJ3, DDC, CEP78, PPRC1, IFRD1, LAMTOR1, PHKG2, TBCCD1, GGA3, EIF2S1,
DNMBP, PUS10, PTMA, OR2H1, MSH2, TNRC18, WDR13, LMNB2, RAB31, ERVK3-1, SMTN, ZFTRAF1, HDAC1, AP1B1, POLR2C, SCFD1, GALNT2, AP3B2, LMBR1, CBX5, CWC27, ACE2, WDR24, RNF138, TSPAN8,
SRRM2, NECAB3, RBM12B, RB1CC1, PHF3, EIF5B, CSMD2, HYAL2, EMG1, PTH2R, DMRTA2, SLC35D1, CNGA3, SPIRE2, C21orf58, PHRF1, ARHGAP10, CHLSN, PIDD1, DEPDC4, RTN2, SDCBP, CHCHD4, FICD, SLC13A5,
S100A2, SORBS2, ARPC3, PPP2R1B, PLGRKT, METTL23, GET1, JAM2, PIF1, VPS4A, ENPP3, SLC12A6, SGMS1, ELAVL1, RABGAP1L, ZNF582, DENND4C, GPM6A, DMAC2, CASP7, AMOT, TRAK1, RHOBTB1, EYA2, SPICE1,
TPD52, ZNF574, ZNF557, SAXO6, FANCL, SNRK, ATMIN, PSMB3, C10orf71, EIF4E, KMT2C, KIAA1143, NTNG2, ADSL, LY9, GTF3C3, DHFR2, ANK2, NPL, MT2A, PARP6, TRIM39, EZH2, SLC25A41, TMEM186,
MDN1, RPE, SCMH1, EP300, POU4F1, ZNF524, POU6F1, TIMM13, POM121, CAB39, RRAGB, USH2A, TUBA8, CNKSR3, ELAC2, SRRT, CALML6, LHX9, MORC3, CPAMD8, GLYATL1, GTF2H2C, OR2I1, EPB41, SYTL1,
BTBD19, PLEKHG6, POMT1, TELO2, PIH1D1, RC3H2, CRADD, TPBG, MTURN, NIT1, CYBC1, PPP2R2D, ZPLD1, GAK, SMARCAL1, SLC39A7, ARID4A, PPHLN1, GALNT12, SRPRA, CHST2, LRP2BP, CCDC82, PLA2G4A, PPP2R5E,
NIN, RRM2, SLC4A11, NCKIPSD, ECD, SLC39A1, PPM1K, ZNF143, ZFP69B, WDR83OS, POR, SDF2L1, NUP188, PSTPIP1, TNPO3, BUD13, TMEM70, ZNF565, TMEM198, NHLRC4, ERBIN, NMNAT2, RHNO1, CYP4Z1, EPAS1,
UFD1, MDH2, ANKRD10, PDZD2, PWWP2A, PGM1, RBMS1, FBXO4, PPP6C, CRYZL1, DYNAP, CCAR2, DHTKD1, ADAMTS14, CBFA2T3, SPOCK2, EIF3L, STAT1, STK17A, ATF7IP2, ERC2, GINS2, OR8G5, ZNF600, CRIP2,
NDE1, RIDA, RBM28, SEC24A, METAP1, ADGRA2, POP4, CFAP161, B4GALT3, AGO4, ARMH1, ERMAP, SUSD1, PIK3AP1, TAF8, CTSC, LAMA5, SMARCD3, NADK, NFYC, NPAS2, MEN1, EIF2B3, THNSL2, ARHGEF4,
PPP3CA, DNASE1L2, TPGS2, PLSCR3, RFX2, ANKRD44, UTP3, CBFB, PLAAT1, ATF5, SCNN1B, TMCO6, SMIM20, TCF12, MAML3, PSMD2, PTPN7, DIMT1, ZNF391, LNPEP, PGC, BRSK1, TSEN2, TROAP, CCNDBP1,
SLC35H1, TEDC1, LRR1, UBXN8, RING1, TMC1, ATP6V0A2, GPR132, PLPBP, RAB27A, TFE3, UIMC1, SRSF11, CAMK1D, FAIM2, SNAP23, APOA2, PFDN1, PIP4P1, CCDC179, TRUB1, RPL27A, CRACD, NICN1, PABPC4,
ETV6, TMEM127, HNRNPAB, PLSCR2, PLEKHF1, PTPRH, NFE2L2, CASP9, MZT2A, LRRC14, SORD, PATL1, MED29, TMLHE, ARHGEF37, TMEM97, CARD8, ASRGL1, IK, ATF1, ANKRD9, MAP4K2, PKMYT1, FADS1, IGFL2,
MAPK8, TKFC, CEP120, MMUT, MCM3, ABCC10, BTBD10, AKR1C2, PRKCB, TIGD7, NDUFS3, RPS9, LRRC45, FLNA, BBX, NSD1, EML1, HSPA4L, MAP3K7CL, PPIA, IFI27L1, CACNA1A, R3HDM2, DES, PAPOLA,
PCOLCE2, DNAJC28, TG, TIAL1, GRB2, DKK3, TRIM69, SYDE2, ARID1A, ATG9B, ACP2, FBRS, LRRC49, MAEL, TMEM214, TXNDC11, NUDT16L1, BAG1, TMEM130, GTPBP1, PRELID2, ZMYM4, LSM14B, DHODH, INPPL1,
SKI, SYT8, SPPL3, HERPUD2, TRA2B, SYT11, ATRNL1, MARVELD2, TEP1, SUPT16H, CIC, WSB2, TOMM70, PCNA, TTC29, SNTB2, PAK2, ZBBX, MAN2A1, CEP152, FANCG, SYNGAP1, ZNF699, PODXL, MYOF,
PUM3, MAST1, ITGB3BP, RASSF5, COPB1, TPTE2, PARP3, PHGDH, VIPAS39, ANG, CSRNP1, LIMK1, ARHGEF40, DYNC2LI1, TBC1D2, SIPA1, ASF1A, ZNF83, SQOR, MATK, KLHDC2, C16orf95, PEX16, ENTPD5, ZBTB41,
NAF1, ZNF786, RAB5B, STX10, COL16A1, ZNF426, RPS6KA4, ZNF420, INPP4A, CLN6, CFAP36, RASA1, TSLIG3A, MAD1L1, IRF3, SAMD15, SS18L1, TTLL6, SCN2B, ZSCAN9, CENPS-CORT, HCRTR1, ITCH, PCNP, OR2K2,
ARHGAP23, ZDHHC20, SLC40A1, ODAD1, LAMP2, TRPA1, DCDC2, C12orf76, DAAM1, ACSM3, FAM222B, ARHGAP22, RAB3GAP2, NIF3L1, LDLRAD4, IL12RB1, ENKD1, WFIKKN1, LRSAM1, UBE2Q1, SPRY4, H4C1, TMEM260, HIGD2A, VPS37C,
IDH1, KSR1, PEBP4, DNAJB9, CRYBA1, RLIG1, RNF146, SLC26A1, ZNF507, OR1N2, XPOT, UBE2Z, FAM178B, CDC42BPA, VOPP1, ZNF19, CLDN20, KDM2A, ATP2B3, ADAMTSL2, PPP2R5C, PSAP, AQP3, CEMIP2, PPP4R1,
SF3A1, RNF145, CKS2, WNT5B, KCNH3, CDC14A, CLK3, RPS6KA1, NR3C1, KIAA1191, BMI1, BMAL1, TFF2, YIF1A, FARS2, SREBF1, ALKBH5, PHF5A, MYH14, C2CD2L, SOX12, UTRN, GMIP, DENND1A, ANKRD7,
TSC22D1, SMIM19, ELP2, RBM24, AGAP3, DHX37, CFAP418, PHC3, NELFE, SERPINB1, PHLPP2, CCDC87, CD58, BZW2, B4GALT1, SRSF2, PDCD2L, SUN3, CIRSR, MYO1A, CCDC90B, CHIC2, DNAJB1, ZFYVE19, OSTN,
MRPS33, KIF13A, CDKN1C, ASPH, SAMHD1, TUT4, CTR9, MMP15, BLVRA, ZNF789, C19orf73, LIMS2, TGS1, HPD, HCN3, GGA1, HMOX2, LRRTM3, RHOC, RAB5IF, ZNF407, RTP3, MXI1, FIBP, DNAJC16,
EED, PLA2G2C, MICU1, PLP1, SGK1, KIF17, RYR2, MAPK3, VAT1L, ATF2, MYO1B, NPC2, SNAPC2, ZC3H6, ITSN1, RUVBL1, ENAM, BLCAP, HIC2, TMEM238, SUCLG1, NPAT, CNTRL, TMEM80, MRPS16,
HK1, XKR3, IL33, PRKD3, LAMA3, CHST10, TIMELESS, ZNF12, GDF15, DENND10, ASCC2, GTF2H3, TRIM5, RIN3, GLYCTK, MR1, STPG1, TSC22D3, PCDHB15, ABHD3, PRRT1, IGFBP5, CIP2A, CMC1, LFNG,
DCN, MCM7, MARCHF6, CRIPTO, FGF10, KDM2B, MRFAP1, RIMS1, LY6G6F, C1orf185, TMC4, SEC31A, PCSK4, LRMDA, HMGCS1, GUCD1, CLUL1, CLIP2, SLC15A4, MIGA2, ZNF343, SELP, CALCOCO2, ZNF276, DGLUCY,
ERMARD, NEURL4, PFDN6, PLPPR3, ZXDC, JUND, AP4E1, SLC39A8, TRA2A, ITPR3, CISD3, NAA35, CD2BP2, REEP6, SYS1, RSPH1, MKLN1, PGLS, CCDC68, NOL9, USF2, RBP2, DYRK1A, BANP, TRAJ17,
ATG12, NAPG, BEND4, NFU1, ZNF263, PROCA1, C15orf61, PSTPIP2, NAPEPLD, SNUPN, TNFSF4, DLGAP5, RPUSD4, CCDC148, NEIL3, TMEM250, EPB41L2, CTPS1, ZSWIM7, LIN52, FOXK2, SPC24, PRNP, UBE2O, KCNH4,
SDC2, HMGCR, ALDH6A1, JRKL, SENP7, ANKRD40, LMNB1, C17orf58, LSM7, DOP1A, VPS13B, TET3, NDUFA2, SEM1, ERO1B, DNAJC14, SCUBE2, SPTAN1, SECISBP2, GLRX5, KIF2C, NOC4L, NTHL1, GSTO2, TIMM17B,
DNAJC13, SLC35E1, TPM4, PLEKHF2, MYO1E, PFKFB4, ANTXR2, KDM4D, TIMM17A, BMAL2, SCN9A, GCSAML, CERS2, F2RL3, PCGF5, SLC16A9, ERC1, TMEM119, TGFBR3, BCAR3, MAST2, SUPV3L1, SNX6, CACYBP, MPP2,
PSMC3, PLAU, DCXR, MARCHF1, CCNL2, ZNF248, CNOT6, PPP3CC, ZNHIT6, CDON, NAA38, RPL7L1, RAB8B, PRKAR1B, ZNF713, IFRD2, ANKFN1, IL20RB, PTGDS, NDUFC1, IQCH, DRC12, ARMC5, OAT, FBN1,
SFR1, INPP5E, CCND3, HSPA1A, BCL7B, TCP11L1, VCL, H2AC1, PRKRA, CAPN1, GP1BA, CBLN3, ZNF623, MNAT1, EEF1E1, BMP1, USF1, CDAN1, ADAMTS12, POU3F2, NOL11, TYMS, RNF220, NEK7, HOXD11,
ILF3, NDUFS6, CLDN8, INVS, NENF, COG5, TBC1D9B, GABARAPL2, FOS, SEPTIN9, TTC16, TRMT2A, KCNIP4, SHLD3, EPC1, PPT2, COL7A1, AFDN, KCNH2, CPNE9, CDK8, GOLGA8B, INPP4B, GLS, TSHB,
CPSF2, H2BC18, NPRL3, PTPN12, SH2D3C, BCL3, PITX1, FKBP2, CPSF7, ANAPC2, ABCC4, MRPL12, ERCC8, PSMB11, MSLNL, MPHOSPH9, SHARPIN, GIPR, ERVFRD-1, SLC25A4, DAPK3, SLC38A7, MRPS7, MTMR4, CRISP1,
TWF2, RUFY4, PDS5A, C5orf63, DCP2, CDC14B, SEPTIN5, STRADA, KAZN, PRKAA1, EAF2, CSTA, RPL37, CDIN1, HSD3B2, ITGB1BP1, ULBP2, SCG2, RCAN2, USP2, SEPTIN8, FIRRM, TIMMDC1, C17orf75, AMN1,
RHEB, CFAP20, NEMP2, CCDC81, EIF4G3, LRRC8D, TMCO4, HIRIP3, FADS2, RPLP2, SLC35B3, CDK13, TERF2IP, NPTX1, KPNA3, ISM2, GALNS, POLD1, ZNF107, ABCG1, F5, SMCHD1, BACE1, GCFC2, RALBP1,
SPAG6, RAB7B, MYO15A, RIN1, RBM39, EPB41L4B, CCDC59, THOC5, DOK3, ABCA10, CNPPD1, UBE2D2, RPL8, TBC1D14, RPF2, PLCB3, CHMP6, OSGIN2, FMC1, PPIG, GGCX, HIKESHI, FRRS1, OFCC1, UQCC2,
RPN2, TMEM126A, EEFSEC, TMEM120A, SNRPC, TNNT2, FBL, MTCH1, KPNA6, SOCS3, SNX25, RASSF2, ZC3H15, OR6X1, RPS5, CTSV, MRPL48, LCN8, ATF6B, GPAT4, ENDOV, ACTN3, ATP6V0D2, RPL14, TP53RK,
ZNF510, IL17RD, DEGS1, WWP1, THAP5, DPP3, DHX30, MFSD2B, DAD1, LCN2, SETD9, KCNN2, P4HA2, TSACC, DDAH2, KMT5A, MED22, KIF27, MYO10, ANGPTL1, WDR93, DCTN6, RCHY1, COG8, PPP1R3C,
TMEM140, MIIP, KIFC2, ODAD3, C2CD3, STAB1, LRP6, KIF16B, OPHN1, NKD2, AMPD3, FAM76B, DLEU7, POLR1H, SLC39A6, LAPTM4B, ZNF395, ANAPC16, EFHC1, STIL, MSANTD2, TEX10, OR2G6, TMCO1, PTPRQ,
PLEKHA3, UPK3BL1, FTL, UACA, INF2, TRBV7-7, ZC3H7B, PRMT1, LYSMD4, CCT4, UGGT2, MBNL1, BRCC3, SPPL2B, GABARAP, ZMIZ2, PROCR, C19orf38, GFUS, PARP10, PPEF2, ZNF776, POLR3B, ZNF92, HILPDA,
BCL2L11, SSRP1, OGFOD1, RAI1, KDM3B, ADK, CAPN11, ZNF608, CDC7, VRK2, CNTNAP2, HIGD2B, SUV39H2, PTPN2, CIMAP1C, ALDH7A1, TASL, ZNF418, SCNM1, TCP1, PPARGC1B, AURKAIP1, CENPT, DECR1, ZNF615,
POU2F1, FPR1, ANKRD34A, ITPRID2, IL5RA, DHCR7, TRMT11, FCMR, NFIB, CEP112, NAA60, CTSZ, EFCAB10, CTSB, GRID2, PCBP2, TCF4, ZNF229, LARS2, ELL2, TRIM46, CACNB3, ERBB4, STAMBP, MAPT,
MOK, PATL2, SRGAP3, RHAG, SIGLEC6, PLEKHH3, TSG101, DCAF16, IARS1, HBP1, GAB3, FGD6, GGH, WBP4, IL4I1, SMC1A, TTYH1, ADAMTS6, TXN, CTHRC1, SEC62, TMPRSS11A, KIF6, MBP, RPS14,
IGHV5-51, CD34, IGLV1-50, TMEM205, ZNF440, MEX3B, TMEM51, WFDC1, AXDND1, SVBP, SYNE1, BDP1, DGCR2, ITIH3, TSC22D4, TAS1R1, FOXM1, PC, CRYAB, PFDN4, EIF4EBP1, DFFA, NT5C3A, IPO5, SPHK1,
CNOT6L, BRWD3, HOOK2, MYBPC3, TMEM179B, TDRD3, CD36, ARHGEF12, MSN, SERHL2, NIPSNAP2, TRPS1, SAPCD1, NECAB2, GSTM3, TARBP1, TMEM221, PHF21A, RMND5B, EHMT1, NUP98, ZMAT3, EMC10, GPR161, KDM4B,
ODF2, TBL2, SPATA21, ABCB9, MRC2, LAMA1, TSLIG1, SLC43A1, NAGA, EBF2, CARHSP1, THUMPD2, CDC42EP4, HEXB, GRAMD1A, CEP85L, NDFIP1, SCAMP1, FCAMR, CPSF4, LIPI, LYPLAL1, DOK1, ATAD2B, PRR14,
PCDH12, ST18, CAMTA2, IRF2BP1, TNK2, PIGW, SLC25A13, SCN5A, GNL2, DNAH14, ZNF664, AFG2A, ZNF415, DENND2C, CCDC27, SMYD5, P2RY1, RPP25, PROS1, ZFPL1, VPS52, TMEM170A, UBA5, CPEB3, ZNF821,
UBE2J1, C8orf44, BANF1, TRIQK, SLC27A3, GPR162, CALB1, DBF4B, USP28, GEMIN4, NME7, PRR3, SLC7A1, SLX4, RPP40, DENND6A, UST, PHF8, TAF5L, TTC32, OR9I1, SLC25A3, DSN1, IP6K1, ATOX1,
EGLN1, S1PR2, MSR1, STRA6, ARNT2, MRM2, EEF1D, MLNR, RPS3A, HARS2, NUB1, EHD1, CCAR1, ANKRD28, PPP1R13L, RNASEK-C17orf49, TRIM6-TRIM34, SRD5A1, LONRF1, RNF167, ELOVL5, PAK6, AKAP10, MON1A, TOGARAM2,
DIXDC1, PPP1R3F, PIKFYVE, MCAT, CAPN7, DENND5B, FAM53C, LAX1, SEPHS1, EEIG1, CAPS2, WDR83, TAF6, PGBD4, ATP13A3, LARP4, ZNF654, GORASP2, PREX1, MCTS1, ZNF609, CARD17P, MARCHF7, B4GALNT2, TMEM54,
MIEF1, TSHZ1, PARK7, CHMP7, ISL2, ZNF267, PLXNC1, CDC42EP3, ELP1, SMG1, ST14, SYCP2, MINDY4, PCDHB10, HOMEZ, CASTOR1, BTNL9, ZBTB35, DNPEP, SCLT1, SPIRE1, HMHB1, PLK5, PSCA, HDGF,
PSMD1, IL32, USP41P, SHD, SOCS5, IPO7, S100Z, ARFGEF1, DDX59, EZH1, CRCP, CCNG2, DNAJA3, ERAP1, FBH1, TNNI3K, TAT, ORC5, CRAMP1, ANXA5, ARIH1, SH3D19, CSTB, CD1A, SMAP1,
MPZL2, IKZF4, STUB1, SEC61A2, DNA2, VHL, SPSB3, MS4A7, FN1, SLC75A1, TECR, PHF13, RAB14, CCDC127, AGRN, ADAM17, CCNE2, RGS5, TMED9, NUDT9, MIER1, CLHC1, IPO13, CCDC66, SGO1,
NLRP3, FMO5, ACACA, CRIP3, CTDSPL, PCYOX1L, PNMA8B, ALDH16A1, ZIC2, ANKRD36C, BHMT2, NEIL1, FCER2, DSTN, CLIC2, CENPX, ATAD3A, ZNF518A, MAFG, GRK6, DDX31, PNCK, HERC2, PTPRJ, SLC27A2,
NOL6, OR10X1, MATR3, CENPN, CDC45, RNF182, PANK4, ZBED5, ECSIT, C18orf21, HSD17B7, PTGS1, GPR65, ATP1B3, BEND3, APOE, C1orf53, ELL3, POU3F1, POFUT2, MTF2, CYP51A1, PSMD3, IDE, CENPBD1P,
ASAH2, ADAM15, BST1, CABP2, NR6A1, ABCB1, TMED1, PRIMPOL, TRMT44, MACO1, SGSM3, EIF1, SMYD3, POLR2J2, ZEB2, TCERG1, GIGYF2, MINPP1, SNX8, IQGAP1, KRTAP20-3, PPP1R12C, FURIN, H3-3A, CISD2,
DOLK, PLCXD2, NOD1, TRPT1, ERCC1, CASP8, PRKACA, ZNF652, JAM3, EMC1, TNFAIP2, SYNE2, ZC3H8, MALT1, REEP2, TMEM39A, DNAAF11, TCEAL6, RANGRF, LDLR, NMT1, GRAP2, ARHGAP5, PDGFC, ZNF160,
KLHL21, FCRLB, TMEM9, ZNF721, RDH13, RFX4, NSD3, CIBAR2, C1orf167, ABCA5, KANK2, TMEM268, CCRL2, REV1, CXCL11, ZNF57, ANO2, SHC1, FMNL3, ZNF576, FAM117A, CCDC13, NQO1, ZNF138, SNX2,
LPIN1, TIGD2, SLC7A7, TEF, C8orf76, RHEX, GUSB, POLB, LENG1, FRMD4A, SSBP1, H2BC13, FAM217A, CYP24A1, TRIP4, GRHPR, OTOL1, EMX1, GTF2H4, TIGD6, MME, EI24, TYW5, C2orf15, TMEM79,
ARF5, ZNF44, SFSWAP, SULT1A2, CRYBG2, GSE1, ITIH5, SERPINB10, KAZALD1, NOVA1, B4GALT5, RTEL1-TNFRSF6B, LACTB, STX17, SDHC, FARSB, EOLA1, HELLS, FOXO3, VPS45, MTHFSD, HTR2A, ATXN7L3, LAMTOR2, PDSS2,
TRIM59, ARHGEF16, SYCE1L, STX3, TAF1, RPS29, ZFP90, ZNF365, ERICH2, WSB1, ONECUT1, CERCAM, HSPA5, MAP1A, RNF24, COX5B, PSMD14, MEIOC, KRT8, PPFIA1, UPK3B, HNRNPK, SIRT3, RBMS3, PUM1,
DHX57, HMGB3, MICAL2, INTS13, OR6C4, KRIT1, ITGA3, BBS4, GRM2, CGRRF1, TNFRSF9, UBN2, GAL3ST3, RPL39, TMEM135, TRIB2, GPBP1, KLF6, RNF19B, KMT2A, MOV10, DAGLB, CASP14, IL6ST, NKX2-1,
CFAP97, PSRC1, ODAD4, PAXBP1, FLYWCH1, TTC31, GMPPB, FAM13B, RESF1, SUZ12, SHKBP1, TNS4, PREB, COL6A2, CMIP, GP2, NEK10, MACROD1, HAND2, MARCHF2, COLQ, MAPK10, USP25, ZBTB14, ZFYVE28,
POLR1A, ABCC8, SPINT1, SPOP, FAM234A, MTRNR2L3, FADS6, MOB4, VANGL2, NKIRAS1, HOXB3, ERCC4, C1QTNF6, CNOT10, AMPD2, LPP, POLRMT, MPI, DNTTIP2, GPATCH3, SRMS, SYNPO2, CPEB4, ZNF487, G3BP1,
MPDU1, PRRC2C, RPL13A, SDHAF1, TSPAN1, SPRR2D, ZNF431, UBXN2B, VTA1, SLC24A1, DHH, CRLF1, MCCC2, VASP, ATP1A1, PRKCH, SACK1D, ASAP3, GSS, AK7, MRPS22, GFI1, CCL28, GOLGA4, TIMM9,
COPS6, GOLT1A, AMPH, ZNRF1, TTC7B, MTARC2, PML, SPATA1, LYG1, CEP83, DNAJC5, NQO2, THAP8, SOD1, CDC34, ALKBH7, RETREG2, OXSR1, AATF, ART1, PI4KB, SLC7A6OS, TTC21B, MXRA8, PIP5K1C,
BPHL, DDX4, LRRC27, ZNF251, KRTAP15-1, UBE4B, L3MBTL3, ZBTB21, RAPGEF4, TIMM22, AGBL2, CD44, KIFC3, RAMP2, ARHGEF17, MEAF6, C19orf12, PRAME, CNOT7, FAM227B, RHOF, LYST, AGO3, MYO19, PTCD1,
CUL7, ICAM1, RFFL, RBM15, TIGAR, KLHL24, KCP, ANKRD29, SRCIN1, LRRC7, IGF2BP3, BDNF, SHQ1, ZC3H12C, LRRC31, HLTF, TMEM50B, ROCK2, GSDME, CYP2C9, PKP1, OIP5, SYS1-DBNDD2, FSIP2, TRMT1,
DUSP22, UBE2D3, PICK1, DNAL1, CACNA2D1, CSTF1, CDH1, PPP2R1A, CTNNA2, AKT2, INIP, CENPQ, CNTN1, NUCB1, SYNGR1, CRY2, PRKCG, FREM1, NOL8, C5, KIAA1328, IDH3B, PJVK, AIFM1, DRAM2,
FUBP1, C18orf32, EVI2B, PITHD1, C2orf69, FBXO34, KRTCAP2, GLI4, EFHD1, TMEM182, IFT74, ABCB11, MARCHF5, NEK5, MIA3, TM6SF2, SNAPIN, RNF223, GAPVD1, ANKS6, NRDC, GLE1, RAD23B, TMCC2, ALB,
GARIN1A, FERRY3, ACAD11, PPP1R12B, PRRG1, AURKA, PDE7A, LY6G6E, PIK3R2, QPCTL, SEC14L1, NEDD8, PLD3, MBOAT7, DEPDC5, KDM3A, EVL, PON2, SELENOI, MANEAL, TMED3, WT1, IL15, EMC7, YPEL2,
NXPH3, CYP3A7, ZC3H10, CAPG, ARMH4, TMEM125, CALU, APH1B, C8orf58, SLC25A32, NOP56, CFHR5, ZACN, ACSL1, AZIN1, TMEM47, SF3B1, IRF2BPL, MPV17L2, SLC25A39, RRAS2, CTTNBP2, FHL3, NPBWR2, ZNF839,
FAM114A1, OR4K5, RINL, CHSY1, GALNT3, PHF14, L1CAM, ZNF540, TRIM7, ANKIB1, TFAP2A, SEH1L, OR4D1, SCYL1, FOXP1, CDK16, SPG7, ZCCHC2, SMARCD1, CFAP97D1, PRDX2, DNAJC2, MRLN, MAPK11, XRCC1,
IQSEC1, AGTRAP, IL1A, CDK7, YJU2, MST1R, GALNT1, ZNHIT3, APCDD1, RIPK2, ADH1B, NFKB1, DPP10, GLT8D2, TMEM63B, METAP1D, NGLY1, MTMR1, ARL8B, UBC, IKBIP, MAIP1, SLC30A5, HOOK1, TMPPE,
PYM1, PEX1, USP8, FOXRED2, DIS3L, FAM219A, POMGNT1, TTLL3, WNK1, DYRK4, FAM171A2, RAB5A, MEGF6, PROSER3, METTL8, H2AZ1, KDM6A, BEST2, IL23A, TBC1D15, DCPS, SYNRG, SPINK2, USP45, SLF2,
KAT2B, GPR85, CLVS1, GPC2, B3GALT6, VPS26A, KDELR2, PAPLN, COXFA4, CMSS1, ZNF184, ZNF587, WIZ, A2M, ATAD3B, MMRN2, RNF212, ZMYM1, MRPL24, TBX2, ANKLE1, ASAH1, IARS2, MRPL53, VPS72,
MCRIP2, IL16, PRKCA, NDUFA12, EME2, SKP1, EPS8, TENT5B, ACE, GPR21, KREMEN2, PPP1R3B, GET4, LAPTM4A, MTUS1, CCDC88A, CCS, TSTD2, DHRS7B, CD24, TMEM100, ACADM, ACAD9, COLGALT1, COMMD7,
MYBPC1, AP2A1, IL18RAP, MYO16, VEGFA, CTSO, SLC38A2, OR8D4, MMEL1, RBL2, SLC38A9, GPR137C, PIGB, RFX1, CLK2, HARBI1, ELK3, DUSP2, CAPRIN2, TMEM156, PCBD1, DNASE1, CEP63, PRPF38A, ADAR,
COQ9, ALDH8A1, PTPDC1, CREB3L1, SLC1A6, USP44, HMGA1, ARFIP1, SIPA1L2, MRPL1, LBX1, JUP, PPP2CA, FAM133B, CTNNBL1, TOMM6, PLXNB1, TNNC2, ZNF14, ARL2-SNX15, KBTBD4, CDK9, ZNF461, MAPK8IP1, LRP4,
FANCA, EFEMP2, CPNE3, GYS2, RAB2A, LMNA, TM9SF1, ASB14, H2AZ2, CNOT9, SEC16A, AQP10, USP3, DARS1, LYPLA2, AHRR, PIERCE2, KLF16, SSR3, SNX19, KAT8, CEACAM21, POLD3, CYP3A5, SRSF1,
RPL7A, HAUS8, DLC1, CUEDC1, PIGL, CRYM, TBC1D10A, FARP2, NTPCR, SLC34A1, RFXAP, TBCD, NRXN2, WDR55, PIK3C2A, ARTN, TULP4, EFNA1, FREY1, HACE1, PPP1R14A, HSD17B14, LIMD1, TPST2, TRAPPC8,
BCL2L13, POLE4, USP47, RP2, RRAGC, FSAF1, RFLNA, OTP, MANBAL, SPMIP3, CHCHD1, KCTD10, CALM1, CDH6, LMNTD2, NEDD1, TSPYL6, S100A4, SCARF2, COL24A1, AOC3, TET1, MMP25, RNASET2, ENTPD6,
ENHO, SENP3, FBXL12, MBTPS1, PCDHGB1, SYNCRIP, CCDC137, UQCRQ, ADO, ZNF207, POC1B-GALNT4, ATP5PF, PANK1, GABPB1, UXT, CCSAP, MRPL30, RPGRIP1, TEX38, AGK, TPRN, IMMT, ZFAND6, TAB2, CBX2,
PRP4K, FBXO9, MEST, CTIF, VDAC3, BOLA3, ING4, IL7, TAF1C, GCAT, RPL10, GOLGA2, DNPH1, LUC7L, PTGR1, SMAD7, GNAT3, ADGRF5, CYP4V2, HABP2, COL4A3, STC2, KIF24, GATM, PPP4R3A,
RPGR, DHRS11, DNLZ, RCAN3, TENM3, DNHD1, GOLGA5, NR2C1, PPP1R7, PHF1, SLIRP, NR2F1, SMAP2, SLC25A20, ZNF76, USP34, CFAP47, SCLY, SLC4A2, PSMC3IP, TSPO2, LDLRAP1, UBA52, CLPX, RPS18,
RIPOR1, MAP3K9, DPP7, SLC2A9, MYB, MLXIP, HDAC10, ST6GALNAC6, CCR8, CCDC146, VPS41, CLDN14, SDHA, SLC67A1, ETV5, C1QTNF2, ASB15, HEATR5A, PDE11A, PTTG1IP, RBM19, IQCF3, ARMCX6, MBOAT1, JMJD4,
USP7, PTPRF, USB1, ANXA6, FASTK, IRF4, SLC35B4, LETM1, BAIAP2, DPPA5, PRAMEF20, ODAD2, POC1A, ZNF717, KLK14, DUT, MCMBP, ZFP2, IFT70B, TRAPPC4, SLC36A4, RRBP1, RTF1, NAA30, ODAPH,
EEF1AKMT4, CXXC1, OR2T6, ENDOU, JMJD6, NEK8, HCAR1, GSTCD, ATG16L1, PCSK7, DDB2, COQ10A, AP3B1, KIDINS220, ACAT2, STOX1, ANKRD63, PAMR1, VTI1A, EIF3F, CALCB, CYBA, GAN, TLR6, ELF4,
BMPR2, FHL1, APIP, HNRNPU, PTPRC, MAP4, MAPKBP1, PTGES, UBE2F, SNAP29, ZNF684, ELP6, TP53BP2, SMCO4, CENPE, KIAA0586, MFSD1, NMRAL1, ZNF20, AK2, VPS4B, ZNF621, FAM95C, NMUR2, TPD52L1,
RASGEF1A, UBAP2L, LCT, ILKAP, VAMP4, USP48, GIMAP5, AHCYL2, FOXP2, ARPP21, TOMM20, C9orf78, MRPS34, LTBR, TCP11L2, HRH2, ATP5MJ, CFAP298-TCP10L, SLC2A8, WDHD1, CHURC1-FNTB, MORN2, ZNF625, CMTR2, C1D,
GAR1, PSME4, SH3PXD2B, UBTF, PWWP2B, NR2C2, CHST14, ZBTB7A, ZNF518B, AMACR, EGLN2, ZHX3, FKTN, TOMM5, PDXK, THAP7, YY1AP1, SH3BP1, TAB1, ALDH1A2, KERA, KNTC1, HMGXB3, LRWD1, DAPK2,
PDHX, OXSM, FAM107B, ART5, G2E3, ENPP4, KCNA7, MICALL2, NDUFS5, ROGDI, HEXA, CNIH2, SLC25A26, RABL6, DOT1L, GPNMB, OTOP2, CACNA1G, FAM89A, GRPEL1, PGBD3, LCORL, CMC2, RCBTB2, CNTN4,
NADSYN1, CLCN7, ACRV1, TNIK, OS9, PRPF40A, TUBA1A, LPO, ECHDC1, RPS27L, CNOT1, MLLT10, CHD9, PUM2, RABGAP1, ELOB, NIFK, PHF7, IL17D, AMBRA1, STON2, PDXP, FAM86C1P, DNAH5, CMYA5,
CNEP1R1, F3, RICTOR, CIMIP6, CPTP, OVOL1, NDST2, ITGB4, SERAC1, NANS, SARS2, MRPL42, ZCCHC9, RPL36A-HNRNPH2, HUWE1, POMT2, WDR81, SNRNP40, MON1B, HS3ST3A1, TNIP3, FBXW7, MCU, PLXDC1, CRACR2B,
ATG5, PICALM, GNB4, CDCP2, NYAP1, SINHCAF, BRPF1, RNPS1, BRWD1, CDPF1, PIGO, SOS1, ENG, MPZ, ITGB5, VEZF1, STOML2, PABIR2, PTBP1, COBLL1, LY6G6D, TRIM62, PCDH15, TBL1XR1, CBX6,
DYNLRB1, ARHGEF28, PCGF6, TMEM26, PRPSAP1, RALGDS, PIGZ, H2BC9, TJP2, IL10RB, PRPF6, ZNF691, TEX35, RSPH3, ETNPPL, APOBEC2, CFB, NSUN2, TNIP1, RNF126, SNRPB, EYA1, ITGAX, GDF9, SLC25A27,
PRMT2, RELCH, DBNDD2, UEVLD, HSPA9, RPRD1B, PPIE, FOSB, SFXN5, VEGFB, IL10RA, TBC1D7, OSER1, SLC60A1, CHRNA7, DNTTIP1, GTPBP4, TPRA1, PADI6, RANBP1, GRIK4, GDAP2, WDR5, SLC7A6, ZMIZ1,
CYB5D1, COA3, WDR46, RMDN1, OPLAH, ARID4B, PSMC6, LOXL1, NUDT1, HERC1, SENP5, DAB2, TNFAIP1, CARD16, HSBP1, CADM1, MOCS3, DUS3L, AMOTL1, SMC4, GALNT6, CXCL13, OFD1, PDAP1, CHM,
NXPE1, NOP53, SERPINE1, NXF3, ARFIP2, FGGY, EHD2, POLE, ATP5MC1, DLD, CYP26A1, DGKI, MYPOP, TRIP6, SEMA7A, UBAP2, DDX55, WDR33, SUV39H1, COPG2, TPCN1, TNFSF15, HDGFL1, FEM1B, UROS,
ATP6V0A1, MED9, CLEC18B, MEF2D, TMEM117, KEL, ARFGEF3, UBQLN4, PWP1, RBL1, AGPAT2, CLTCL1, CWC25, ACVRL1, PJA2, RNF216, SFT2D1, GPR75, KRTAP2-3, SNF8, BUD23, PLK4, SPCS3, CNOT11, CFAP221,
UBE2V1, DLK2, ARHGEF6, VMP1, MRPL49, TPM3, COL9A2, TREX1, NELFA, VPS8, ZNF414, DRAM1, VWA5B2, CHEK1, METTL22, THRA, EIF4H, XPO6, APOBEC3B, GPS1, DDX54, IFI30, CENPP, IZUMO4, ZFR,
ECI1, KIF9, COQ5, KCNIP1, CPA5, SRSF8, UBAC1, BAG5, PDCD5, DDX56, FARP1, CLASP1, DPP9, CTNNB1, NCOA1, AANAT, TMEM44, HMGN5, KLC2, DMAP1, RSRP1, PKD1, DOCK7, MDH1, PNPLA8,
PPP6R2, IRS2, MAMSTR, MVB12A, WRAP73, TTC38, BORCS5, TP53BP1, GPR87, CALCOCO1, SCRIB, KBTBD8, THAP4, FANCE, F10, CTDSPL2, UNC79, FAM161B, CHD4, DIO1, PPP2R5D, OSBPL9, ATRN, IGKV4-1, GNG5,
TTLL12, MDC1, DNAJB13, AGPAT3, TFEB, DENND2B, PURB, OR2M3, SPATA22, COX11, YLPM1, RNF31, KEAP1, PKD1L2, ACTR3, BRD8, PNO1, ZWINT, GFM1, PPP1R1C, GTF2A1, XPO5, PFKP, PHF19, PITPNA,
BRD9, NUDT3, CADM3, PALM, URB1, ZNF260, ANKRD17, ZNF521, ARHGAP21, ZNF775, PLEKHA5, NAA15, SBF1, PGS1, CEBPZ, BCR, B3GNT8, RAB1A, EYS, GOT1, EPHX2, CDK10, MAD2L1, FRMD5, SIAH1,
LLPH, POLR1D, MLF2, CCDC50, PDCD6IP, FEZ2, LTA4H, ISY1, STAP2, SPPL2A, UBE2L5, RPUSD3, C2CD5, ARG1, TRIM37, ZNF682, CDK18, TUBB4B, C9orf40, FKRP, P4HTM, WDR73, LRRC71, TMED2, DNAI1,
EIF4A2, ZNF442, HBQ1, GAA, SPAG17, COL20A1, INO80, RNF19A, THAP2, ENSA, ATP5PB, TDP1, NAP1L4, URI1, HMGXB4, ATG101, CXCL9, MAP3K20, MMAA, FSTL3, CDIPT, CREB1, FDXACB1, HGS, MED24,
MAP3K13, SIX5, H1-10, GULP1, EIF4ENIF1, XXYLT1, UBP1, PAQR4, RGS8, DUSP28, CIRBP, HLX, APOOL, SERPINB6, ERGIC3, S100A14, DYNC1H1, DDX19A, UPP2, MAU2, BIN1, GPR18, C2orf76, NIPA2, XPC,
APOC4, UBR4, LEPROTL1, MNT, DYRK2, TRRAP, NDUFV2, SUGP2, LONRF2, TXN2, NFKBIE, STIM2, C12orf57, ARL5C, PLEKHO1, FBXO5, PRICKLE1, DDA1, UHMK1, GRIP2, PAOX, MIDN, YWHAQ, TBC1D31, AGAP1,
MPHOSPH6, MVK, CENATAC, PTPRS, GPSM3, DYNC2I1, ZNF317, MED20, TMEFF1, PCCB, DCTN3, KRT18, SLCO4A1, TRAV26-1, HECTD1, RNF10, RCAN1, SMUG1, MACROH2A1, ZNF653, TXK, MELTF, ZNF655, PMEL, JARID2,
MRPS14, FOXP4, SLC9B1, SERPINE2, TM2D2, NDUFC2-KCTD14, APPL2, MAPKAPK3, BAHCC1, SHISA7, HMCN1, SLC4A1, INTS10, SF3A2, CCNT2, PMVK, CNN2, AP1G2, INPP5B, PPFIBP2, RPAP2, RPLP1, MTR, ZSCAN29, GNPAT,
ICA1L, DDIT4, ZNF236, MAPK1, TTC1, INTS3, AKR1C3, ATP6V1D, IFT27, NHSL1, METTL15, TRAPPC6A, MED13L, KIF15, SAMD10, MAPKAPK5, CD2AP, MYCBP, NPIPB2, GGA2, PALB2, CEND1, STK32C, CDC42SE1, ZEB1,
ZCCHC17, TMTC1, RAPGEF2, MRPS12, PRR13, TMEM37, PEX13, CLDN4, POP7, PKD1L3, SNX14, MAP4K5, CTSK, ZNF479, SPAG1, CAPN15, RPS17, TACO1, QNG1, POLD2
